Factor: ZBTB6 (zinc finger and BTB domain containing 6)
Organism: Homo sapiens
Source: GTRD 20.06 (part 1 of 2)
Method: at least one ChIP-seq meta-cluster of the factor in the promoter, -1000 to +100 bp from the transcription start site

Bound genes (5939):
ATP6V1G2-DDX39B STARD4-AS1 TOR4A NSUN4 SRFBP1 KCNB1 RASSF5 INO80C LDLRAP1 RNA5SP18 ENSG00000225978 EOLA1 FZD4-DT DCBLD2 SFTPC PEX10 DGKD COL26A1 NEIL1 CLDN1 ENSG00000225506 WDR81 ITGB7 MPP1 LONRF1
LMNA GOLGA2P5 NOD2 RASEF ENSG00000255508 ASF1B EIF4B PDPK1 DCXR-DT RAB33B RP9P SNX29 CAMK2N1 ENSG00000235013 CNIH3-AS2 PDCL3P6 PSCA GOSR1 PLEKHH2 ZCCHC8 CSPG4P13 SOX5 ARL6IP1 ALDOA BFSP1
MIR6737 ENSG00000230866 FMO1 TMEM120A CAV2 ENSG00000279699 CBX8 AMBRA1 TSLIG3C MIR4799 SARS2 SLC25A17 CHERP ENSG00000280194 AC140725.1 NOSIP TMEM65 RTTN GPBP1 LRRC37A11P BRINP2 TEDC1 ENSG00000237398 AC016722.3 BHLHE40-AS1
KCTD5 GRHL3 FZD3 MTARC1 SERTM1 PPAN-P2RY11 KXD1 AC015871.4 FRMPD4 ENSG00000274356 PRKDC LRRC71 CCR1 TGFBR3 BRF1 LINC02247 ADK UIMC1 KIF15 HARS1 GAP43 SLC25A32 MLEC C19orf25 ATP6AP1-DT
ANKRD49 CCDC42 TSC22D4 FAM76A ENSG00000283233 RNFT1 TSACC SCIN CLDND2 VPS25 ENSG00000257839 ENSG00000229612 OXSM CCNH KMT5C SNX21 EEF1A1P23 ZC3H12C SLC25A23 MCTS1 IGSF9B KCNH5 ARRB2 PODXL RPL7A
KCNN3 GSTA4 RPS2P3 AL359711.2 TMEM145 PPP4R3A FXYD6 LMLN SMAP1 CCDC28B PTPRJ AL121970.1 RCAN2-DT TMCC2 STON2 RAD9A ZNF625 MIR193BHG CD101-AS1 ANXA9 ENSG00000279827 LIN9 SGSM1 MYO3A POLE2
BCRP8 SELENOI SMG6 AC008764.2 AC010198.1 LOC124903667 NLRC5 POR PFKFB2 DNAJC25 ENSG00000254348 SLC61A1 NRG2 AGL NFE2L2 LCA5L ENSG00000268870 NUFIP1 CENPT LOC101928796 RUVBL2 TLCD4-RWDD3 NDUFS5 ENSG00000232298 ARID4B
GTF2F1 TRAPPC10 SNF8 DRC3 KLHL27 CCNE2 ZNF219 ZNF518A AKT1 ENSG00000241456 TDRKH-AS1 ELMO2 PER1 KEAP1 GAPDH INO80B ELF3 LIG3 NIPA1 CEBPB-AS1 MAP3K11 EPHA5-AS1 ATP5PD NR1H3 HEXA-AS1
CASK GYS1 AMD1 AKTIP APOBEC3B FER1L6-AS1 DGUOK AFG3L1P ITGAV HNRNPU SWT1 H2BC18 FBXL18 CSF1R SLC4A3 ENSG00000271099 MIR378A LOC100419928 ZNF668 SF3B4 PPP1R1A ITPRIPL2 ENSG00000261884 RAI1 LOC105372295
PPM1F ENSG00000227036 GDF5 RUNX1T1 AC108463.2 AC022098.2 ZNF483 UBTD1 MEF2C AC003043.1 CSNK1E GGPS1 ENSG00000273948 MPP2 ENSG00000255921 CCDC136 STRA6 TRMO EPB41L2 SEC23B ZNF431 OTOG WDR13 ENSG00000283403 VIRMA
ESD KCTD19 ENSG00000268107 G6PC3 NDST4 LINC01569 MTMR3 ENSG00000230084 HIC1 CDC20B LARS1 SLC12A9 ZNF436 ENSG00000260342 MYBL1 HECTD4 CCN1 GLP2R ENSG00000270876 PHLDA3 AC114271.1 MFSD8 DLEU2 RPS16P6 MIR1302-3
NECAB1 AP2S1 GRAMD1C HSPE1 RPS15 NDE1 QTRT1 CTDSP2 NECAP2 NMT1 AMN1-AS1 DACH1 SPMIP2 KLF3 VPS53 SPON1 THAP12 CYBC1 SLCO4A1 RNF181 NCK1 CCDC9 TMEM119 CA13 KCNJ2-AS1
GALNT1 UPP2 RBIS CAMTA2 TMEM144 ZNF286A ENSG00000279029 RABEP2 CHEK2 TOGARAM1 AC100871.2 PRRG2 LTBP4 UTP15 CCS SECISBP2L ENSG00000159239 ENSG00000250629 IKBKG ENSG00000223398 AL359710.1 AC245014.1 FBXL15 ANP32A SLC16A12
ENSG00000251508 TANAR ENSG00000259577 CDK7 CARHSP1-DT PHLDA1 LINC03146 GATC ENSG00000279691 GRM8 HOXC13-AS ENSG00000278589 KLHL21 SPINT2 TNNI3 AGBL5-AS1 CCNO-DT TBXA2R IMP3 ANKIB1 ENSG00000224412 NR1H2 PHF21A STK11 SLC33A1
ENSG00000229388 CCDC9B ENSG00000231160 E4F1 AC008750.5 ATP13A2 ENSG00000224358 RNF11 CCPG1 ZNF212 SPATS2 LCA5 AIRIM SYBU SLC34A1 FOXA1 PKNOX2-DT ZNF417 TRIM68 MIR124-1HG ZNF691 IFTAP ENSG00000178082 SHPK NR6A1
RNU7-27P CDPF1 TOP2A HES5 TMEM132E-DT ZNF45 RTEL1-TNFRSF6B AC011005.4 ENSG00000229931 AGRN CXXC5 ZMYM3 LOC105370921 ZNF263 ZNF268 TKT SCHIP1 DOT1L LINC01011 PKN3 MINDY1 METTL3 DGKH VMA22 DEPDC5
MAGI1 ENSG00000267278 ZNF461 UBE2V1 PPP2R3A TXNDC9 FAM88B PPP6R1 STX16 ORAI1 CAP1 C9orf85 PDAP1 ZNF891 SEMA3D WSB2 RPUSD1 SPAG8 C3orf52 DNAJA3 RNU7-1 WDR91 AP3S2 MMP25 AC100788.1
INTS7 S100A13 M6PR ENSG00000258790 BNIP3 ENSG00000100101 ECM1 ZFP82 CHGB TJP3 ENSG00000203761 TRIM16 AXIN2 KCNAB2 MBLAC2 PHF8 BCL6 ADAM10 SERTAD3 PCNX2 WDR20 DAPK3 TPM1 ENTPD1-AS1 PLLP
LMF1 GLI1 DSTYK ICAM4-AS1 GORASP1 LOC107986837 POC5 MAML3 AL645608.7 ENSG00000233877 STARD5 B3GNT2 SRPRB OPN4 AC098850.2 HPCAL4 SNHG16 SNX3 AGAP1 UROD AC005332.4 MDH2 RPL27 AC211433.2 LEF1-AS1
TOP6BL ENSG00000253355 MOSPD3 MT-TY NOC4L CAV2-DT WWOX KCNMB4 RBAK CISD2 IFT56 ERVFRD-1 IBTK ATE1 BAG6 CSK LATS2 SPAG9 EIF4A3 ANTKMT RABEP1 ASPSCR1 ENSG00000258539 SFT2D2 WDR74
NCOR2 ESF1 MAN1B1 AC092279.1 CARS1 ATP4A AL592295.4 ATP13A4 SHANK2 AC004771.3 ADAM12 PIGB SLC17A7 ZMYM5 INTS4 ENSG00000182621 EFNB1 PTPA IFRD1 NFIA ABTB3 STXBP2 MAPK8IP3 KLC1 ARRDC3
ENSG00000267552 SNX10 ALG14 AC008572.1 CEP170 BATF2 UNC45A KDM3A SLC39A7 ADAMTSL1 RNF8 ARHGAP11B-DT ABCA2 AC091212.1 TBX6 SLC5A6 C7orf25 ABCG1 ATF7IP LINC02593 JMJD6 ZBTB42 LINC01775 HID1 DYNLRB1
DNAJC18 PARPBP ENSG00000255073 APC2 ZNF585A ENSG00000257065 STX4 VPS13B CDIPTOSP KCNK1 TTC23 NEDD9 OSTF1 TMC6 IDE NDUFA2 SELENON DHRS13 ZNF37A UCHL1-DT ENSG00000250815 CDC23 CFAP58 ENSG00000254732 ENSG00000267191
GPR85 FGF1 ARL6 CCDC97 STAG3L4 AL049541.2 PACS1 YIF1B SSBP3 APPL2 RNY3 CAPZB KIAA0930 PSMD9 UBE2D3 IGF2BP3 DNASE1 SLBP RILP CDC20-DT TACC1 PDE7A ENSG00000116957 CDC50A NAA15
EEF1A1 ENSG00000261242 LHFPL2 PSMB10 DHX30 BORA VAV3 CBX4 C2CD2L AL162258.2 PIGQ MYL6 GNRHR2 NREP PPP1R12C BRAF FBXO17 FAM174B AC008736.2 AL645941.1 NOX5 LMO7-AS1 AC092675.1 GFRA1 DSCAML1
ANXA11 SHBG NEFM MAST4 KREMEN2 CCM2L AGA LHX8 TFAP2A ADD1 ACHE ENSG00000256950 ZFHX3-AS1 PIDD1 SKA2 SNAPC2 CLN8 AL359764.1 SPIDR CCDC57 CAPN10 MIR4733HG COX16 SORCS3 SURF2
PCDHGC3 RNU6-554P TUBGCP4 DOCK7-DT ENSG00000245958 ENSG00000215790 SCN4B KLHL42 CUEDC2 BDNF-AS ZNF695 AC009511.2 SDF2L1 ENSG00000277830 SEPTIN7-DT DMXL1 PSME4 ENSG00000186301 OR10H5 MIR4716 RMRP NRDC XPO5 TMEM200B KRT13
ENSG00000225675 ENSG00000271666 NPRL3 CMTM4 ZNHIT6 AC008406.3 SMTNL2 ENSG00000278991 TMEM191B CCDC106 TP53I13 PAPOLG PPP2R5D PEAK1 MYO1C SMG1P3 TACO1 SRD5A3-AS1 UBTF PCAT7 S100A10 AC015795.1 LAPTM4B ENSG00000245281 ALCAM
BEND6 CALHM1 RNASE4 SLC38A9 CHCHD10 NCOA2 ENSG00000261427 MMACHC TMEM132E MEA1 PPOX ARID1B CENPU PEG10 AC233992.1 THAP7 TMEM267 KIFC2 SPOCK1 ZNF276 SLC60A2-DT ZNF438 ATF1 TET1 R3HDM4
TOB2 LOC100420879 ACVR2B BLACAT1 ENSG00000228146 HSPB6 GLIPR1L2 RASGEF1B VTA1 ENSG00000260735 LOC105369885 CYP2R1 AL512598.1 ARL6IP4 STX3 PRORSD1P ENSG00000203709 SAT2 MAP3K6 ZBTB6 MACROD1 YARS1 CELSR2 ARHGAP33 ANAPC4
RUNX2 SPTB CALHM2 AS3MT ZNF283 NEAT1 STK3 ENSG00000215838 PHYHD1 ENSG00000251484 TMCC1-DT PDZRN3 ENSG00000223508 TSPAN17 NECAB3 ALYREF NAA38 GBA1 C19orf73 LINC02274 FBXO4 GCHFR TRIM36 SPEN MORF4L1
HSD17B1 PAFAH1B1 ZSWIM7 LINC01844 ITGA3 ATG4C SESN3 LOC124900414 BIRC5 DUS1L CDC42EP4 AC006026.3 LRRC37A5P COPB1 TSLIG1 CAMLG TNNC2 AC145207.2 ENSG00000253603 ENSG00000225795 P3H4 DUSP14 ENSG00000250519 TAB2 THOC1
EMB ENSG00000228643 TIMM10B SLC3A1 ABHD3 UBAP1 LOC105370792 UBOX5 BABAM1 ZCRB1 GIPC1 DNAJC7 SLC1A1 ZMYM1 GPT ERCC6L2 RNU6-1327P ATF7IP2 TENM4 ZNF829 TLX1NB ZNF628 RECK RGS7 MYH9
SLC68A1 FANK1 MIR219A2HG UBXN6 ADAMTS1 AACS ENSG00000256594 DHRS3 RPRML PPP1R7 NAXE FUZ PAXBP1 CASKIN2 RGS3 AC084125.4 HNRNPLL KANK3 UPP1 HSPA4L TXNL4B WTIP LOC646012 MCM9 ZNF227
RNF183 MTCO3P12 SAP130 GAREM2 SLC30A2 PPARGC1B PITPNM3 HLA-F RUSC1 ANKRD26 ASCC2 ABCB10 FRA10AC1 ZNF875 CSTPP1 RC3H2 ENSG00000271855 ACTB SLC20A2 SSR3 ENSG00000279473 DCP1B RNU5F-8P HUWE1 ZNF793
METTL23 AP001107.5 PLPP3 ANXA2R ZNF284 MIA2-AS1 OAT RNU1-5P ELMOD3 MLXIPL AC132872.2 TUT7 CERS4 PPIL3 RMDN1 AL160313.1 ZBED11 YAP1 TIPIN MED12L EDNRA SLC31A1 RANBP1 ENSG00000246334 PDE4A
ENSG00000267952 RUVBL1 ENSG00000226200 ZC3HAV1 AC243547.2 RPS19 SIX2 ZNF585B C9orf78 EIF4A2 TM2D3 H2BC26 CUX1 DROSHA TBX2 EPHA4 ZNF292 OSBPL1A PKN2 DARS2 SMPD4 XXYLT1 BANF1 LSG1 TMEM219
GIT2 EIF1 ENSG00000279334 ENSG00000256627 MAML1 UBC PARD3 LOC100507053 LTBR MGAT5B REXO5 AQP3 ATP6V1C2 NKAP TIAM1 RBM34 GABRA5 DNHD1 STOML1 AC010319.3 PYGO1 EXOC6B FKBP3 SPSB3 ITGA7
MIR3187 SIRAL2 PAICS TRAPPC14 RASGRP2 RASA3 MBTPS2 ENSG00000275674 CAMK4 CDS1 ZNF232-AS1 AC048341.2 RPS6KA5 ALDH1L1-AS2 FASN GSTCD MAX PPM1J ATP5MC1 SLC4A2 PRR3 UCHL5 MIER3 RAD52 AC013480.1
SSBP4 XTBD1 ACOT9 ENSG00000258325 SLC1A5 PRSS23 PIK3IP1 AFAP1L2 LIPT2 PPP2R5E PALM2 C1QTNF6 CMTM8 NELFE CDK12 DNAH11 NUCB2 LEPR CHRNA4 AC018766.1 ARPP19 AC000403.1 RAB10 ENSG00000255864 DEGS2
ZFP91 LINC01547 FAM110B TBC1D1 PCM1 MIR6790 NACA TRIR HACD3 FBXL12 ENSG00000280734 PPP1R3E FOXA3 DNM1L ZNF382 PIK3R2 AC107373.2 AL354811.1 G6PD P3H2-AS1 PCNT RAB5B SULT1C4 ENSG00000253290 PSTK
CMTM3 TTC28 FKBP1B AC090912.1 FANCM HDC EIF3H ENSG00000258691 ENSG00000274915 MSL2 ARHGEF26 DSN1 TIAL1 MLKL ANGEL2 NCEH1 AUTS2 BRF2 ESR2 MAPK14 ZNF571 B4GALT4 NOP58 CDHR2 RNU6ATAC
DIS3L2 GOLM1 DGKZ SLC2A11 PGS1 CFAP418-AS1 C1orf52 ENSG00000280603 ENSG00000279692 NPTX1 DSP-AS1 UBA52 TBCB ROMO1 LINC03057 ZSCAN26 MIR27A C8orf82 OSGIN2 SPAG4 LETMD1 SBK2 GAK SP4 WNT7A
TTC12 AC087289.2 FAM216A ATF6-DT TIMM44 AC079866.2 NEU1 MYL12B GPALPP1 NTAN1 CNR1 CNIH3 POLR2B METTL2B AURKA AC139887.4 ENSG00000260101 ENSG00000203441 PCMTD1 JUND TM9SF4 MAP3K8 IPO11 CRISPLD2 ARK2N
ENSG00000256030 ARID1A PCDH1 SEC14L1 KSR1 SAP30-DT RIPOR1 DNASE2 ZNF593 CRAT AHCY TRIM41 FBXO2 ZMYM2 ENSG00000184414 RAP2C EMC9 XPOT HOXB13 RBPMS AC115989.1 TMEM39A DEPDC1-AS1 ENSG00000234062 PPM1L
RO60 NOP16 ZNF687-AS1 TP53 TBC1D22A KLHDC8B LTAP1 LINC00629 FHL1P1 CEBPA-DT UAP1L1 TTC6 GEMIN4 SERINC5 KIAA0319L AC027682.6 ARHGEF19 SRR SNORD54 EEF1D AMH SLC22A23 TOR1AIP1 AC104985.1 RRM2B
LINC02870 ZNF778 FMO5 AC022916.1 CIROP FAM171B ENDOV PLEC ZNF641 RNF115 SREK1 ZNF574 COX8CP1 PPP1R2 MLX DNAJB1 SMC3 ZSWIM4 ENSG00000267750 CLK4 PRELID2 SLC39A3 ABCB8 GNB2 PRKAG2
SIGMAR1 NOL11 MRC2 NECTIN2 RCN1 RAB11FIP3 GLUL CDK19 XPNPEP3 CFAP298-TCP10L TRMT11 RHBDL3 PQBP1 NUSAP1 RND2 CNOT12 ZNF823 ENSG00000249421 PYCARD-AS1 PLCL2 ENSG00000268643 ENTREP2 ENSG00000250654 LINC01465 F2R
ARSI HERC5 ENSG00000272438 VPS28 HINT3 LRRC75B PPP2R3C ENSG00000261071 TMEM128 CDKN2A FIBCD1 CCND3 MAN1A2 PROX1-AS1 ENSG00000244479 RAP2C-AS1 ARHGEF37 ZNF773 MICOS13 TRIM7 BRIX1 MARCHF3 ARHGAP15 C12orf57 RIPPLY2
CKLF-CMTM1 RRAS PPM1H RPS7 UGP2 MMP2 ENSG00000226856 ZNF576 ENSG00000214347 ENSG00000270926 IL5 LRATD2 SLC41A3 FLT4 SYNJ1 TMPOP2 HMGCS1 ATRAID CSGALNACT1-AS1 SGCA AC051619.7 RASSF8-AS1 APOBEC3G PLEKHG4 CYTH4
LINC01778 DDX59-AS1 SEL1L2 NACC1 RHOBTB2 PARD3B TSPAN15 RASGEF1A BARHL2 HLA-E GLIS1 CIBAR1-DT ZNF566-AS1 ATP2B4 GPS2 IFIT1 PPP4C ANKRD37 APPBP2 STARD10 COBLL1 GRAMD1A ENSG00000231856 SMARCD1 CBLN3
LINC02846 GABPB2 MRPL39 PRKAR2A-AS1 RPS17 DENND2B TSPOAP1 CPS1 SLC35B1 AL627171.1 TMEM102 TRCR1 NBPF25P ENSG00000260281 FLAD1 SPOP NDRG2 HGS ENSG00000237879 AC010997.5 PABPN1 TMEM167B LINC02985 ENSG00000254860 SH3PXD2B
AC123595.2 NRIP3 CDCA8 ENSG00000188280 BLVRB SLFN11 KIF13A RN7SL346P CCKBR ENSG00000188002 SYK KHK LNCTAM34A QRFPR STRC ELOVL1 DCUN1D3 SIRT2 TXNIP CAPN15 ENSG00000231170 AGPAT1 RFTN1 UTP14A ENSG00000271380
SRP19 PSMC3IP LINC02731 GTF2E2 PRKD2 TBPL1 CCBE1 PLK4 AMZ2P1 RNU6-287P SLX9 NIPAL1 KCP ENSG00000279583 RASAL2-AS1 TMEM131 ENSG00000111671 ILRUN YBEY COX6B1 PKN1 TTC8 RALGDS HMGA2 SNORD60
HSCB ATP13A3 NCKIPSD ENSG00000273341 ANO8 SNORA73B NFS1 PHIP PSMA5 MCL1 POU6F1 LOC105370947 NGLY1 UTP3 TTLL1 PSMC2 TMEM147-AS1 ENSG00000197182 TUB CLUL1 TEN1 FA2H ZNF280D ACBD5 NCAM1-AS2
PPAT AC116025.2 MYO15B RUNDC1 HCG20 MINPP1 GON7 USP9X REXO4 WHR1 AL020997.2 NDUFS6 NUCKS1 STAG1 MTR ENSG00000276185 YJU2 VAPA AC127024.3 IRGQ AXL GRID1 ENSG00000265342 BAHD1 ENSG00000176222
OTUB1 AL121906.1 COA6 TMEM198B LOC102724159 ENSG00000260899 NEURL4 MOV10 FBXO21 CPNE8 DHX58 ZFP69B ENSG00000244642 SKIC2 ZNF594-DT ENSG00000266282 PRSS27 AC073314.1 CBLN1 NARS2 IGSF11 ZSCAN22 WFIKKN1 GTF3C1 IL17RE
SUPT5H AC092127.1 ZC3H7A NRP1 PBLD AKT3 VGLL2 DSE KCTD7 SLC3A2 FAM133A FOXO3 ZNF350 NPC1 AC008875.1 AC008764.6 ATG16L2 ENO4 SNX24 APP QTGAL URB2 MIDEAS TAF15 MMRN2
GSAP SLC24A1 MAP4K1 HSPA4 DLC1 PUS1 LINC00665 RBFOX2 GATA6 VPS37A MGST3 TMEM185B GATA2 MEGF6 PDCD5 FBXO22 RAB39A CHAMP1 TMEM135 MCM3AP MB21D2 ENOX1 SLC7A6 HNRNPL RTBDN
ERH TRIM27 MTNAP1 SLC2A4RG ENSG00000204121 EPHX1 FER CREB3L2 HCP5 TMEM72 RNF168 ABHD6 ENSG00000230914 ERICH6 AMDHD1 H2BC15 RUNX3 DPH6-DT ENSG00000255234 MRTFA ENSG00000234775 LMO2 LZTS2 PPP1R9B HDAC8
RGS4 RBM39 MTHFR TPK1 FAM227B MIR493 NCOR1 ELP1 RUFY1 FLVCR1 AC004528.1 P3H2 FTCD NLGN1 RNU6-759P LYPD6B MORN1 DNAJC3-DT ENSG00000241990 POLR1F TCEANC CREBL2 C5orf47 GPR108 ENSG00000269476
FAM171A2 CYGB ERMARD EXO1 CSTF3-DT SMYD3 MCF2L LINC03234 POLR3C H2BC12 RILPL2 SPTBN4 CUEDC1 BTG2-DT ATP6V1G2 ATG9A AP1B1 SRCIN1 WIZ IL6 GPHRB SEPTIN7P13 SPACA6 LINC01970 KCTD9
TMEM183A NDST3 ENSG00000272617 FBXO7 GPR180 ENSG00000273062 COMMD3 PPP1R37 ANKRD20A5P YWHAE C1QL1 ZNF689 MAP3K20 SMNDC1 LRRC40 GIN1 PTGFRN GFPT1 SEPHS1 MIR6825 CRIP3 PTOV1 SDHAF3 APOBEC3D LPCAT1
AC022007.1 PLCB4 MUC3A SYDE2 HSPA6 RELL1 RBM11P1 LBHD1 FAM13C TPT1 SLC35F2 SUSD4 SIX1 KDM6B PRSS36 ICAM5 PTPN21 TGFA ENSG00000230415 ENSG00000233203 HNRNPUL2 MATR3 APTX ASAH1 FDXR
CNTROB FOXL1 ENSG00000239445 CABLES2 LOC124902769 ENSG00000267422 LRSAM1 LINC01089 NDUFA3P6 PTOV1-AS1 ITSN1 LRIF1 ENSG00000196951 MREG PCOTH BAK1 NOPCHAP1 CBX3P2 LIPA SYTL1 RNF41 DRG1 SRSF4 ARMH3 AF106564.1
AC018553.2 BOD1L1 INSIG1-DT ZNF79 RGMA UBR7 LOC124900372 EPHA1 BCAT1 GOLGA2 RIMS2 MIR4521 ENSG00000255992 PLSCR1 AL161729.2 WDR41 SCRN2 ENSG00000247199 LGI1 CT70 ENSG00000235159 GGTA1 FTH1 ZC3H7B FOXN3
HOXB3 B4GALNT3 RNF111 GSE1 DLX1 LINC03126 TRIM47 ENSG00000279757 ARAP2 PTGER2 BTNL12P AC087501.2 MNT SF3A2 NPLOC4 RNA5SP21 PUS10 NUP85 ENSG00000279453 TRNP1 ENSG00000236056 KANSL1 SNX17 BCYRN1 SNORA24
LOC124903416 ZNF711 AC012184.1 IFT27 ENSG00000249141 CARD9 RNF139-DT EIF3A RNF20 ENSG00000280406 AC003102.1 COCH RRP9 CEP120 DYM-AS1 ABRACL PEX3 ISG20 MIR3143 ENSG00000277511 ZNF394 DCP1A ENSG00000203804 GALNT12 ECH1
IGF2BP1 FAM229A CGB2 RNF125 LRRC47 ENSG00000264970 WDR11 MAN2B2 MKLN1 TRPM4 MICAL3 RBBP9 ENSG00000213904 SNX14 ITGA8 MIR5091 LOC105373496 ENSG00000237301 ENSG00000253477 DDX51 BMP7 ENSG00000239238 KRABD5 ENSG00000224407 SNAP29
GGA1 KITLG PHACTR3 ACD GFPT2 LRRC41 SMG8 ACP6 MIR618 CLCN6 PRKAB1-AS1 CLDN16 GID4 MIR4639 PEX6 PSMA3-AS1 MME MTHFD1 AC012358.3 PALMD GPR162 LINC00662 NBPF15 EFCC1 SBNO2
TAP2 ENSG00000253552 TMEM231 ZNF527 STAP2 PRKCI MACROD2 ATP6V0B DBNDD1 ENSG00000265316 ACOT12 ARMC7 ENSG00000230124 H3C6 PEX11B ENSG00000269968 SYP ENSG00000273179 PHF3 NOVA1 SCAND3-AS1 FBRSL1 USP20 LINC01426 LYST
AP1M1 MTCYBP18 DPF3 NHERF1 ADAT3 HOXC9 COPZ1 MORC3 TSC22D3 MRFAP1 ENSG00000159216 ETV4 FBH1 PPP2R1A NELFB AC125603.1 SAMTOR LINC02681 LRRC49 CNGA1 C3orf38 LINC01585 AMDHD2 AL008721.2 DSP
SNRPB2 PLXNA4 COLGALT1 NRSN2-AS1 APRT CKB HEBP1 NOL12 HEATR1 ZNF529-AS1 ACAA2 PIK3R3 SUPT16H ENSG00000271784 JPX TMEM68 CT62 MIR4648 LMBRD2 CBR3 RNU6-968P NANOS1 ENSG00000260526 TUBB4B ROR1
RALYL AC015802.1 ENSG00000265028 RANBP6 KIFAP3 ENTPD8 AQP2 TPPP3 MYG1 ADAR ENSG00000257252 BRD7 BSG PDCD2L TIGAR ZNF165 TMEM242 RDM1P5 EMP3 HSDL2 UBXN8 SCYL2 LAMA5 LSM10 GPT2
CNIH2 DDX42 SCAMP1-AS1 BCL2L1 SELENOV PSMD3 CCNA1 CCT3 JMJD8 SFXN5 HES4 DIPK2A AKR1D1 SDHAF4 STAU1 MFAP4 ATP5F1B TCOF1 CACTIN AL031710.2 ZNF721 NPDC1 LINC01003 TOMM22 DEPTOR
LINC02175 ST3GAL1 EFNB3 SULF2 ATP11A CUL3 CPOX NOL4 HNRNPA1 PEDS1 KANSL1L SMPDL3B RNU6-92P GDF11 PIWIL4-AS1 CEP95 CALCP MIR583HG BISPR MARCHF9 ENSG00000259685 ENSG00000272192 SLC22A4 NBPF9 CYP27B1
STN1 AC116914.1 NRBF2 TMEM94 TELO2 CAD SAFB C20orf204 CYRIB MIR212 ZNF213-AS1 RBM15B IDH2 LGALS1 MEMO1P4 GTSE1 RNF123 SLC41A3-AS1 MYO18A ENSG00000228624 NANS FRY FMR1 FPGT NDUFV1-DT
SLC39A9 TMEM38B HIRA TBC1D10B SRGAP1 WWTR1 DTL ENSG00000224157 ENSG00000274874 AC005096.1 LGR4 SELENOH BUD31 TMEM161B CCDC183 PLPP4 PPIC POLR3G PDE6B HFM1 ENSG00000225727 GALNTL5 CAPS2 TMEM184B TCHP
AC246785.3 IPO4 PEMT B4GALT3 ABHD17C GPX1 SCAND1 CEP152 MRPL48 MACF1 ABCC5 DYNLT2 TVP23B ZMYM6 ZNF217 AL355001.2 PLEKHG4B VPS51 CFAP52 TGM2 CHPF WAPL ENSG00000257489 OSBPL6 PDF
ENSG00000267733 RMI1 AC105137.2 BTC AC079305.1 LHB AMZ2 SYNGR2 OIP5 DVL1 PBXIP1 HCFC1R1 HLCS-AS1 DNA2 JADE2 MMP11 MFN1 COMMD9 PA2G4 WASH3P TMCO1 NUDT4 ADGRF3 MIR9-1HG AP3B1
IDI2-AS1 ZNF76 LOC730668 FRAT2 KAZN BIN1 NFATC2 KDSR ENSG00000254699 RLIMP1 CLK3 ANKRD55-AS1 MED17 STAT5B LRRC8A KBTBD11 PPIE MIR6504 MT2A CAPZA2 FAM149A ENSG00000244036 SLC25A33 ARHGAP45 ATIC
CD164 ENSG00000267280 LOC124902280 CENPA FASTKD1 SLC2A1-DT ENSG00000277108 TUBA1A MLLT6 STARD3 HELZ LIMS1 CELF5 RNU6-678P MRPL17 OARD1 ENSG00000196826 BTG2 PCLAF B4GALT7 BOLA1 SCN1B GUSBP2 AP006621.4 SNORA14B
TNK2 ZCCHC2 STAT3 LOXL1-AS1 TMC7 ZNF487 HNRNPUL2-BSCL2 PPP2R1B PRKG1 ZBTB16 DIP2A AC008897.2 ATL1 LOC107984851 NR5A1 PRICKLE2 PXN-AS1 TSC22D1 ATOSB RAPH1 IL17RB MT-ND4L ENSG00000272822 Metazoa_SRP PIEZO2
LRRIQ3 ENSG00000270316 UBE2E3 UBAP2L DNMBP ZNF30 ETFB ENSG00000228393 CCNA2 MCM4 DOCK6 TGFBI PXN ACTG1P25 Y_RNA CLGN TANGO6 HAUS4 ADAT2 MAP3K7 AC004706.1 IMPDH1 ACVR1 TIAM2 KDM3B
DAXX CORO2B CACNA1A ENKD1 ABHD17A ENSG00000198948 LAMB1 EPOR ENSG00000236894 AC242988.1 TRAJ7 ENSG00000276784 ZFAND4 SUMO1 RAB4B SLC26A5 BCRP2 ENSG00000244619 NDUFA11 ZBTB4 RSRP1 SPATA6 APOLTP YTHDF2 HNRNPF
FOXN4 LERFS AHSA1 ICE1 ARHGAP21 ELN-AS1 ZNF862 MORN4 HMGB3P22 HYI LOC101929609 LINC02202 YOD1 ENSG00000278013 INPP5B PPP1CA TMEM191C EPIST KBTBD6 ENSG00000226864 HOMER1 NDRG3 VSIR HMG20A ADAM22
AC004832.5 ENTREP3 AC067751.1 ENSG00000254635 CRTC2 TOP1MT ENSG00000266989 HEY1 RNFT1-DT LRRC8C-DT LIMK2 GNPTG MEIS2 TMUB1 ZNF443 DIP2B GSK3A BLOC1S1 CEP192 PARP12 ZNF684 LAMA3 IFNAR2 CLDN14-AS1 DZIP1L
STYXL2 BCLAF1 ZNF155 ATP5F1A ATOH1 ENSG00000224505 LTBP3 NUP210L MEX3B CDC27 RDH11 TRAPPC9 ABCE1 FOXK2 SPMIP4 RRN3 SSR4P1 NPM1 STXBP5-AS1 PARP1 CCZ1B TACC2 PRDM2 TLDC2 P4HA2
AP3S1 ENSG00000233225 RHCE XRCC6 UBE2H MT-TN LINC01366 NEDD8 JMJD7-PLA2G4B C1orf21 SLC46A1 TMEM63A FKBP10 PHTF2 PIP4K2C ENSG00000268364 DCTN1 RPIA COPS7A EPCIP-AS1 CAMSAP2 ENSG00000274605 U2AF2 ENSG00000196605 MCUB
BDNF SF3B6 ATPAF2 COQ8B CCDC175 FASTK SMIM13 C1orf174 KRIT1 PNCK ATP8B3 OCLN WARS2-AS1 MTUS1 LOC392145 KBTBD8 ARF5 BACH2 ENSG00000272989 AC090826.2 POLR1C SYNGAP1 DRD2 RRP36 CCZ1P1
GRB2 SOCS5 MIR3613 GMPR2 ENSG00000115239 MRPL4 RPN2 CECR2 NEK1 TCAM1P STX12 ELMOD2 TYMS BMP8B KARS1 SPNS1 LEF1 STUM ZNF230 NT5C LOC100130612 TBX3 SNHG11 PAK5 DNAAF4-CCPG1
PHLDB1 DNM1 NDUFB2 CD276 SLC7A6OS VIPR1 VWA8 FAM218A CDK5RAP2 ADGRA3 NUP214 MDM4 PUSL1 ISCU ERLNC1 ENSG00000274760 CCNYL2 ZNF221 MCCC1 ITGAE ACTA2 GSPT1 ENSG00000233723 MXD1 WWTR1-AS1
ENSG00000272869 ZC3H11A HSPB8 VCF2 ENSG00000233871 TOMM34 CSTF1 HMGB1 ANAPC5 ME2 RERE PTCH2 TRIM67 PKMYT1 HPN ENSG00000283010 ZNF346 KLLN DNTTIP1 GATAD2B ARF3 FBXO24 SLC30A7 RRS1 CBX7
ATP2A3 SPECC1-DT CAPRIN2 HES7 UHRF2 CLCN3 RSL1D1 ERAP1 PRXL2C EPHA5 JPT2 EMBP1 EXOSC3 TAC1 DDX11 EIF1AD SHLD3 ACIN1 PTK2B EFCAB7 ICAM4 TSLIG3B ENSG00000258101 AL158151.3 CTXN1
ENSG00000228801 RNU6-199P LEMD3 SLC35E4 EXOC4 FKBP8 GDF1 FOSL2 ENSG00000228703 SLC33A2 PCGF2 TUT1 KYAT1 PAK1 PHF6 PEDS1-UBE2V1 ZDHHC17 SPHK1 ENSG00000223473 SLC25A15 SBK1 WNT16 UTP25 ZBED6 PABPC1
SYT9 ARL8A SNHG29 AC113398.2 POLD3 RASIP1 TNFRSF21 BROX RAI14 SYT5 ZSWIM8 MAPRE2 PDE11A PSMD8 OSTC IFT140 NUP37 AL162171.1 HARS2 TRIM65 DBF4B MIR3928 EGR1 OSBPL7 SPRTN
ENSG00000275381 POLR3B MIR153-1 DNAH14 TBC1D9 GNAO1 ENSG00000258728 TMEM205 RHOBTB3 ELK4 MIR148B BTBD19 ZNF687 LOC124908064 PDGFRB METTL17 NGFR ESS2 PDE2A-AS1 MTCH1 CDK5RAP1 PTEN SLC38A4-AS1 GPR157 SEMA5B
MANEA CCDC184 CSPG4 FLOT2 GPNMB TRPC1 ENSG00000228998 DNAAF9 TRIM2 DTX1 AL392172.1 FZD4 WHSC1L2P MIEF1 SLC27A6 EIF5A COL7A1 UBE2A FANCG TBCD CMYA5 LHX3 RHBDF1 SAXO5 ARHGAP31-AS1
HSPA12A CHP1 MGAT4B POLR3E LINC02532 MIR34AHG FHL1 MIR7155 SNHG10 DOCK8 RABGAP1L-DT CFDP1 PACSIN3 CDK1 PPIP5K2 PPP1R26-AS1 SPACA6-AS1 MYOF PPM1D FAT4 ATRN SH2D4A EML5 SEPTIN11 SPOUT1
SCNN1A ERC1 ACTR6 AGPAT2 BCL9 P3H3 CXCL16 TIAM1-AS1 ZDHHC12 SNORD45C REX1BD SLC16A5 ZMYND15 CAGE1 PDZD2 DMKN PODNL1 S100A11 H2BC21 RITA1 ARHGAP6 ENSG00000277142 BMPR1A IFNGR1 NCAPD3
MYH9-DT AL132857.1 ANKRD11-AS2 ALG3 MTND5P11 CASC2 KMT2A PRICKLE1 ODR4 ZNF225-AS1 ZNF589 RN7SK MYO1B PGRMC2 FKBP4 CDKN2C PDXDC1 RNF217-AS1 FBN2 PIGG ECD SLC39A4 TIMM17B SVIL SMIM29
ENSG00000272645 ZDHHC1 MTMR11 LHFPL5 YAP1-DT GLG1 SRSF9 ZNF225 CRLF1 ENSG00000163156 STRIP2 TBCCD1 SEC11C ATXN7 CATSPERE THEM6 COL6A1 VPS26A VCP UACA WBP2NL AP001269.4 ISL1 EHD2 PLCB2
PAQR8 PLAT LOC105369167 SGMS2 AL133481.1 ENSG00000197912 NDUFA3 PLOD2 RET ARMH4 CNDP2 HIGD1A NFIA-AS1 AL158817.1 RBBP7 ENSG00000226355 LOC105372480 ZNF775 CCDC85C RAB34 MYEF2 MIR5584 RPL30 DYNLT4 PLEKHA6
NFKBIB ALDH1L2 CEP295NL BPHL LINC00957 AGPAT3 NONO AC095057.2 NDUFAF5 ENSG00000247570 SKIDA1 CFAP20DC LOC124902860 SERTAD2 RNU6-380P SOAT1 FBXO46 ENSG00000233885 RPP30 CDC42SE1 DPH6 KHDC1 AC092807.3 DDOST SLC35E1
CC2D1B ST13 AP2M1 ENSG00000228274 LIPE GLRA2 LIPG PSPH ATG101 GLIPR1 NPR3 ENSG00000280046 AC015813.1 SPRYD7 ZNF398 SLC25A45 GNAS CDKN1B H6PD ENSG00000224647 BEAN1 RAP1B ENSG00000224093 CTIF GRM4
ECHS1 MNX1 B3GALNT2 IRF8 RUSF1-DT ENSG00000256632 PSMB1 ZNF146 RAB6A L2HGDH CRNKL1 HOMEZ GLMN LOC127814295 BMI1 ALDH3A1 SERTAD3-AS1 GDF7 WDFY3 SHISA8 CNOT7 ENSG00000250264 EGLN2 SLC25A25 OSCAR
CYMP GPBP1L1 GVQW3 PLXNA2 RNF13 CCDC87 TBC1D9B RNF144B EXOSC8 FLYWCH1 ASB1 STK4 SPPL3 TNFSF9 PIP5K1B DYNC1I1 CD99L2 CPLANE2 HNRNPA2B1 FLVCR1-DT ACE TMBIM4 PPP1R18 MCAM PPP1R16B
SNORD49A TUBA1C TK2 MADD ENSG00000249209 EBF2 COL16A1 MAN2C1 AVPR2 NFIB CCAR2 CNBD2 PPP1R12A H1-9P IL20RB ISG15 CAND1 SRRM2-AS1 VGLL4 SLC43A2 DAP3 LINC02458 ZNF529 C17orf114 VAV1
NRSN2 SNAI3 ENSG00000255568 FPGT-TNNI3K ZNF563 ARHGDIA RHOC PRH1 ACAT2 ENSG00000144785 PSD2-AS1 PHF7 MAP3K21 NOG LINC02026 NEK4 CCDC174 POLR1HASP PPP6R3 SDF4 DHX16 ITPRID2 AP001107.6 NR3C2 BLTP3B
ENSG00000156273 CLN5 RPL23A LOC124902453 RABGGTB AL162231.2 PTGIR TSPOAP1-AS1 AC105020.6 XPO6 UNC79 HCN3 DAZAP1 SMARCC1 C15orf40 LYRM1 ARF4 ZNF566 GSTO2 HTR1B LINC02212 NPHS1 BTBD8 NUP42 MRPS31P5
KPNB1 AC011495.3 CEMIP ZNF682 LRRC52 AC010973.2 AFF1 JMY SAP30 INTS14 ADAM15 ERCC6L2-AS1 PLXNC1 HAUS5-DT NOL3 ENSG00000272888 PDCD10 H2BC6 ZBTB11-AS1 HOXA3 STXBP6 TMEM64 VPS26B ZFP36L2 CYB5R1
PARD6G-AS1 WDR44 FXYD6-FXYD2 PLPBP AC064836.3 FTSJ3 LINC00472 AJ003147.2 PRR15 ENSG00000260173 SURF6 ENSG00000244300 NAGLU DBNDD2 PRKRA PLXNB3 NMRK1 RECQL4 IRX5 UBIAD1 NSMCE4A PEX16 RABGAP1L NFYA HOXB5
C17orf100 HSD17B6 HRAS CDC42EP5 AP3B2 SYT16 AC025442.1 SLC9B1 ENSG00000275198 XRCC3 SCAND3 CREB5 DDAH1 TPM3 SLC7A8 HSPA13 CFAP97 VLDLR-AS1 UNKL NR2F2 ERCC1 ST20-MTHFS CROT SLC5A4-AS1 SDC3
TMEM51-AS1 SEC24C HOXB9 SIM2 FAM151B STAG2 MKNK2 AL160291.1 VIRMA-DT SYCP2L ACVR2A IDI1 ENSG00000279443 ARHGEF39 VPS33A EIF5B ABCC3 LRRC14B PAMR1 PRPSAP1 AC005229.4 SCAANT1 KIF3C SRBD1 LINC01431
LINC00473 AL356859.1 HCG25 DDX59 LANCL1 CCDC159 ZNF697 ENSG00000254363 MMP20 DOK1 ATG12 SLC38A1 ZNF558 CYP4V2 CDK4 LGR6 NRIP3-DT MPDZ ATP23 TET3 ENSA LSM7 WFDC13 UBXN1 CD55
LOC105378482 ADORA1 GNL1 CHMP2A ALG10B TTC14-DT ANXA5 GINS2 SLC25A1 COG2 KDELR1 HGH1 DNAJB12 TLX3 ZBTB25 AC104472.1 FERMT2 ZKSCAN2 MIR6079 AC092117.1 USP45 PAX2 CCDC8 SFXN2 ANKRD40
LRP2BP ENSG00000270506 ATF3 ENSG00000225947 PAXIP1-DT PTBP1 MBL1P SMAD9 TMEM30A-DT TNFAIP8 RND3 C5orf15 KIAA1328 ZNF385C GLCE UGT3A2 H2BC13 AC006003.1 ZNF12 GPC1 USP31 NCDN FMR1-AS1 AC005828.4 NFATC4
OTULIN ZNF488 ATP10D PLCH1 ARHGEF26-AS1 SGPL1 PAM TRAF7 LPIN2 DDX5 NAE1 BTBD7 DEAF1 ENSG00000272524 MIR219A1 ENSG00000279179 LNC-LBCS MRPL44 RAB3C AC004870.4 PRDX1 MEX3A RASGRP4 ZNF256 MAP4K5
LCN10 ZNF768 LMNTD1 AC008438.2 PRH1-PRR4 ZNF205 UBE2O ZNF629 BCOR AL442128.2 RTL5 SMOC1 SMARCD3 HEATR5A LRRC20 MIR4500HG BTBD2 AC138393.3 SLC50A1 TMX2 SLC30A3 ZNF75A ENSG00000280254 GNG2 KNCN
